Organism: Caenorhabditis elegans
Source: ChIP-Atlas target genes
Method: ChIP-seq peaks within 1 kb of the transcription start site, averaged over public experiments; at most 1,000 genes are listed

Genes ranked by mean peak score (1000):
C26H9A.3 C55C3.8 Y80D4G.2 T27A8.7 trf-2 fbxb-58 ins-39 Y62E10A.3 F39E9.14 Y51B9A.5 Y57G11C.8 clec-9 frm-5.2 Y8A9A.2 Y62H9A.9 Y62H9A.7 C04A11.5 serp-1.1 sre-47 T13C5.6 C14F11.7 sec-15 C28G1.2 ZK1053.2 F55G7.1
K08D8.6 K08D8.1 nhr-255 R11.4 col-181 srh-246 C27C12.4 C27C12.1 fbxa-75 epg-7 F17E5.2 Y57G11C.1130 bet-2 nfya-1 lsd-1 adm-2 lmp-1 F13C5.2 puf-9 atat-2 prx-1 mgrn-1 hsp-3 C15H9.5 coel-1
madd-3 myrf-2 apa-2 F55G7.5 clec-223 spc-1 sms-2 arr-1 ets-5 trap-2 ile-2 pkhm-2 Y61B8B.3 Y1A5A.1 C36E8.6 eor-2 F46H5.2 M02F4.2 rpl-11.2 dpy-23 phf-34 set-20 zfp-3 C14A11.9 dhhc-9
T24D8.6 vha-12 cdk-11.2 cnnm-2 R04E5.9 F09C8.2 nra-3 ZC506.1 lgl-1 sucl-1 sor-3 ttr-57 F46B3.23 twf-2 glit-1 dnj-14 Y23H5B.3 vang-1 sdc-2 stau-1 sec-22 W05H9.4 ucr-2.1 nmat-1 C53C11.4
spat-3 nhr-32 mdt-1.2 epn-1 C18B2.4 Y47H10A.4 C18B12.4 C31E10.6 C31E10.5 clc-23 F28H6.7 ZC13.1 unc-84 nucb-1 egl-17 klp-13 asp-19 sym-4 pab-2 cebp-1 snx-1 selt-1.1 F28C10.3 memb-1 syd-2
sec-16A.2 F16B12.6 Y105C5A.10 nas-10 kin-29 F18H3.1 asb-2 C02B8.6 unc-58 bra-1 fbxl-4 ceh-39 T26C11.9 pdi-6 M02D8.3 F02C12.3 col-185 unc-97 dpy-22 pfn-2 snx-17 C36E6.2 C02F12.8 F46H5.4 nhr-48
rbc-1 mans-3 atf-6 Y71A12B.12 F40B5.2 T13G4.4 cyn-8 erd-2.1 eef-1A.2 rsd-3 gfi-3 M163.8 M163.11 sdc-1 lgc-26 rab-14 nipi-3 C24H10.2 rga-8 R07E4.5 R07E4.3 immt-1 hst-6 slc-17.6 uggt-1
aps-2 nhr-1 mtm-5 Y34B4A.7 utx-1 sav-1 mboa-7 git-1 F57G12.1 vha-15 sax-1 tmem-24 R11G1.2 snrp-40.1 F08G12.3 str-52 srbc-20 rbg-1 plp-2 mbk-1 rgs-8.2 K07E3.2 C01C4.3 C29F7.3 suca-1
C15H9.4 pck-2 wshc-2 pqn-39 pqn-15 idh-2 C34F6.7 C34F6.5 F10D7.5 C33A11.2 ZK154.4 C05D9.7 F39C12.1 grk-1 vps-45 trpp-9 taf-3 prmn-1 F08B12.11 srv-21 gly-13 B0416.7 elk-2 ife-4 C03A3.1
coh-1 C52B9.4 ugt-24 C49A9.6 unc-115 ftt-2 aak-2 C25A11.2 T04G9.6 F48F7.6 C09B9.7 ife-2 Y73B3A.4 T04F8.2 sec-3 sdha-1 F19C6.2 sto-4 dhs-25 D1005.4 D1005.10 taf-11.1 F13C5.1 C03A3.2 rgs-8.1
gob-1 tbc-1 flwr-1 C04C11.25 dhhc-1 smcl-1 dnj-7 fbxa-221 tag-294 bltp-3B rgs-6 T07F12.2 lin-15B apm-3 F40F4.7 meg-3 Y40A1A.2 F31B12.3 dhhc-14 Y34B4A.2 K04C1.2 AC8.3 AC8.10 lsy-2 acl-12
ucr-2.2 mdl-1 glr-6 zipt-7.2 H35N09.2 H35N09.1 srd-43 mct-6 M60.6 age-1 F53H4.6 F52D2.7 lnp-1 sel-12 H40L08.1 F09B12.5 akt-2 irld-1 dhhc-10 gst-18 gst-17 scrm-6 pix-1 F53B3.5 mrp-5
K09E9.4 htt-1 oga-1 C16H3.3 F28H6.4 ent-2 mom-1 lev-9 rab-6.2 ekl-5 sym-3 T09B9.4 nhr-35 C36B7.6 ift-81 ags-3 T26C11.4 ugt-50 gcc-1 Y49A10A.2 pccb-1 M163.1 lpr-3 C14A11.2 wdr-5.2
ipla-2 F28F9.3 srj-38 F54B11.5 C49F5.6 rpl-3 hpk-1 gly-12 mek-1 aco-1 AC8.11 ivns-1 hyl-2 hst-2 tsp-9 cal-5 ccd-5 F52H2.1 B0272.3 C17H11.2 inx-3 K02A6.3 R08E3.3 Y41E3.13 ZK816.3
vav-1 F16B12.4 rme-6 pigx-1 got-2.2 sir-2.2 meg-4 B0284.3 his-24 chup-1 agns-1 jmjd-3.3 chmp-7 C29F7.2 sem-5 F16B12.1 C33G3.6 unc-82 rme-4 C16B8.3 tatn-1 calu-1 C52G5.2 srz-32 H28G03.2
F21H12.3 C04A2.15 cka-2 T22B7.4 C09B7.2 tbc-11 set-30 pifk-1B F17H10.1 his-68 his-67 alg-5 Y43F4A.4 usp-33 gas-1 nhr-40 K07E3.1 smvt-1 F35A5.8 abl-1 F54E4.3 taf-7.1 otpl-1 F52G2.3 C03F11.4
F46H5.3 F12D9.2 T10B10.4 chtl-1 nrde-3 cst-1 pdi-2 cst-2 C24A8.6 idhb-1 F54B11.9 F54B11.8 nhx-5 F02E11.7 piki-1 W04G3.5 dyn-1 rabr-1 ZK470.2 nkat-3 hid-1 spcs-3 K12H4.5 K12H4.3 K04C1.3
F13E6.1 glr-8 cdf-1 K10B3.5 Y81B9A.2 vwa-8 F11C1.1 sdz-19 fubl-3 his-66 his-65 his-58 his-57 his-47 set-6 cgef-1 C53B7.6 mrps-28 sek-4 jkk-1 pek-1 klp-6 C17H11.4 his-18 his-17
frpr-13 snf-7 ergi-3 F47G3.4 csb-1 F53H4.4 srx-125 W07G1.1 tasp-1 rnf-113 nhr-141 attf-5 K01G5.10 cytb-5.1 ergi-2 atf-4 T04C10.11 mksr-1 F35H12.1 T14G11.1 inx-2 C16E9.2 scd-1 mocs-1 sur-7
dgk-2 M03B6.4 T02E1.2 F20D1.3 F55B11.5 sru-48 metl-9 T26C11.2 F42F12.14 tmbi-4 igcm-3 tag-275 dlg-1 tos-1 lbp-2 lbp-1 M01H9.5 fmo-2 cyp-31A2 ndrr-2 K08F11.1 F15G9.5 ceh-93 R04A9.9 F48B9.8
F28B4.1 act-4 dim-1 M02E1.1 aat-3 F47G3.3 ztf-13 aex-3 R07E3.4 rgs-9 alg-1 T24B8.3 F09E10.6 hsd-2 gcy-33 cpr-9 cas-1 T14G8.3 his-40 his-38 srt-28 ZC8.6 C24B9.3 hil-3 bcat-1
mrp-2 nfki-1 cye-1 T01B4.3 fbxa-141 aakb-1 atrn-1 mob-2 W05H7.1 W01C8.5 tag-123 C44C10.11 atg-2 srdf-2.2 C55B6.1 skr-21 rpl-35 daf-3 ced-8 C11H1.7 srsx-6 F59C12.4 itm-2 C23F12.4 ceh-40
F17A2.13 let-4 Y7A5A.6 Y7A5A.25 his-62 his-61 his-6 his-5 F47B7.2 hrg-1 Y39E4B.6 F11C1.7 C04A11.2 cdc-48.1 C26B9.1 ptc-1 T23C6.4 rund-1 pdl-1 lin-42 F28H6.6 C16C8.10 blos-8 mxl-3 egg-5
K01A12.3 ser-2 R11A5.6 clc-2 K12H4.6 ncam-1 C04E7.3 nhr-121 Y52B11A.8 gap-2 ZK1248.17 H41C03.3 hlb-1 nlf-1 F55A4.13 asp-4 F42F12.11 F56C3.7 C18A11.3 C34F6.9 etfr-1 clec-47 ajm-1 F01E11.3 his-56
his-55 his-46 his-45 M79.2 C35B8.3 mes-1 srz-70 C09G12.5 sym-1 W06D11.1 iff-2 frm-7 F55C5.17 F54C9.14 atg-16.1 tba-1 cox-5B gakh-1 gid-2 mrck-1 tni-1 pot-3 rpl-12 lin-54 C15H9.9
ttyh-1 tbc-18 lam-2 cct-8 Y55F3AR.2 faxc-2 F14F7.5 C03H12.1 fln-2 C04B4.2 rgs-2 cTel55X.1 pcyt-1 spe-15 F08G12.5 hpl-1 C02B8.7 srg-34 C09G1.2 tag-52 gpx-5 K09C4.10 F28B4.4 rpl-15 K11H12.8
K11H12.1 F52B10.3 F44A6.4 gln-1 C14E2.11 srd-44 hsp-25 miz-1 R08B4.3 his-50 his-49 his-28 his-27 K06C4.1 F07B7.8 sex-1 K07C5.3 K07C5.13 F31B9.3 plpp-1.3 R09F10.8 shc-3 vps-52 fah-1 ints-8
Y105C5A.1272 Y105C5A.1268 mog-4 F11D5.1 B0035.21 F22F1.3 sws-1 ZC262.7 F40E10.5 wago-10 his-39 F46C3.7 mlc-2 pqn-79 pqn-76 mpk-2 clec-122 T14F9.2 znf-474 neto-1 zmp-5 K11G12.6 K09E9.3 rps-3A mab-7
ifet-1 pcdr-1 snt-5 ZK154.6 ZK154.5 ska-3 rps-12 his-64 his-63 R04E5.7 C24H12.4 mps-3 T06A4.3 T06A4.1 C39B5.2 BE10.5 BE10.3 sur-5 rol-1 T27A10.2 C45B2.6 C44C1.1 Y7A5A.2 Y7A5A.13 F09E10.7
sid-5 Y54B9A.1 T04B8.1 K02E10.6 K02E10.4 C14A11.5 xol-1 drap-1 C14B9.3 Y60C6A.3 Y60C6A.2 Y60C6A.1 F57G12.2 noca-2 rpl-18A irk-1 cyc-2.1 Y17G9B.5 pph-5 dip-2 ZC395.11 fbxb-106 eef-1A.1 asns-2 smgl-2
his-32 his-31 Y37E11AM.2 ins-19 mig-15 R04A9.3 Y43F8B.2 F23D12.10 nhr-247 mvk-1 paf-2 svh-5 ceh-53 unc-18 acl-4 F53B1.2 C02B8.1 sek-3 F53B3.3 Y116F11B.17 F02C12.1 vhl-1 nhr-3 fbxa-190 F08G12.1
rps-24 nlp-4 F59C6.18 ZC53.1 srbc-60 srbc-59 pqn-51 K11D12.14 K09F5.4 osm-11 mup-2 col-52 AH9.3 his-48 W03G1.5 gmap-1 slt-1 K08B5.2 crn-4 hil-7 T07D3.4 kola-3 sre-46 sre-23 daf-19
acr-2 Y75B12B.11 ZC449.4 pqn-91 lido-8 Y73F8A.10 C23H4.6 T01C8.2 F56C3.1 oac-12 his-60 his-59 fbxb-100 W09G12.9 sto-1 K08H2.3 bath-33 vem-1 tbc-7 cutl-21 Y73B3A.20 Y73B3A.1 Y48C3A.5 mig-23 acs-17
Y7A5A.10 Y49F6B.19 arrd-24 R04E5.8 hsp-1 F59D12.5 clec-12 hpo-29 K10B3.1 F13H8.2 C15C7.4 tmyb-1 srh-142 pcrg-1 cfim-2 T25D1.3 E04F6.6 srx-113 his-44 his-43 his-16 his-15 his-12 his-11 F56H9.6
sri-17 spr-3 rps-19 hsr-9 famk-1 eat-16 aagr-3 T08D2.6 H03A11.13 dpm-1 syx-2 hmg-1.1 smrn-1 T09B9.1 kqt-1 his-2 his-1 hmp-1 ZK380.6 Y40A1A.3 R12A1.3 rpa-2 ZK402.2 ZK402.1 T18D3.9
T18D3.1 R05D7.2 srx-115 nhr-25 tyr-5 sma-5 skr-19 gei-4 tmed-12 eat-6 ztf-22 unc-60 srh-19 spe-6 Y66D12A.21 F53E2.2 F19B6.3 unc-78 eelo-2 H18N23.2 pqn-78 F43B10.1 rpl-5 din-1 atx-2
ecps-1 mec-7 gst-27 gst-26 egas-1 K08E7.8 D2096.7 rps-28 nlp-81 Y53F4B.26 Y51A2B.5 Y51A2B.4 Y41D4B.4 pugs-10 W10C4.1 F55A11.6 F44E5.4 mdt-26 ift-43 fut-3 clec-266 wdr-83 mrps-35 R11G1.7 R11G1.11
F33G12.3 lipl-5 D2062.1 idpa-3 mlc-7 cht-4 chst-1 catp-1 abt-2 nssp-50 C41C4.9 met-1 dao-4 ZC373.5 C43E11.12 pqn-57 his-54 his-53 his-52 his-51 his-22 his-21 his-20 his-19 abu-9
C33E10.1 Y69A2AR.19 sams-1 pat-12 mrp-3 lin-40 acs-13 cdk-14 Y102A11A.9 F54F12.2 Y18H1A.15 tnt-2 thoc-7 mai-1 gpd-2 nspa-2 Y71A12C.2 H12D21.2 fkb-1 F54D5.5 txt-14 srxa-9 C03H5.5 T22E5.6 nhr-23
egl-30 aqp-7 C53H9.4 C11E4.8 gsa-1 abu-12 F54F2.6 igcm-4 fbxa-78 fbxa-151 ZC262.4 C26B9.3 sri-16 saeg-1 pqn-87 lim-9 Y65B4A.4 C44C11.6 abu-5 T22C1.11 tag-343 ppat-1 abu-15 rgs-7 grl-16

Factor: capg-1 (Condensin complex subunit capg-1)
